# Turner Syndrome_CNS - Brain (MMHCC)_GSE1606

Organism: Homo sapiens
Source: Harmonizome dataset GEO Signatures of Differentially Expressed Genes for Diseases
Set type: disease perturbation
Association: gene-disease associations by differential expression of gene following disease perturbation
Measurement: gene expression by microarray

Increased expression (300):
CRY2, PARL, HMGN1, SLC1A6, MRPS18A, CBFB, OXCT1, EFNB1, MCRS1, HINT2, ARPC3, POLR2G, AP1M1, TAF8, H2AZ2, PAFAH1B2, MAP1LC3B, NICN1, ATG13, COX7A2, VAC14, LSM3, PCDHA10, GLG1, PPA1,
CDKL2, ACTR3, SLC25A44, SKI, SLC23A2, ELL, FADS1, RACK1, GPC1, MCL1, APBB1, ADH5, LARS1, CDC26, SIPA1, BLMH, SMYD5, ACIN1, TLE3, BIN1, DRG1, RBM6, RAN, TPI1, ATP6AP1L,
EEF2, UBA1, SLC12A7, PNO1, ADIPOR2, ACO2, FCGR1A, PRPF6, SLC35B1, STAM, KIF1A, TSSC4, EIF3C, SYS1, ITM2C, LPGAT1, NR2F6, EGLN1, NOP10, STX7, KCNQ2, ACP3, RGS10, RNASEH2B, SERAC1,
ATP6V1E1, TMEM160, RAE1, MSH6, ZFAND2A, THBS3, DDX52, QDPR, MYL6B, GNG3, YARS1, MAPKAPK5, RPUSD4, SWI5, ATP6V0D1, SND1, ZMYND11, DESI1, NSG2, RALB, RSL24D1, TMEM208, NUP54, COPE, BANF1,
SDHC, MIDN, ZNRF2, BCAT1, RPL3, NEO1, IDNK, SUN2, SELENOH, PAIP2B, CIAPIN1, HNRNPM, LAMP1, ARPC1A, DCPS, RNF10, JMJD6, GATM, POLR1B, FBL, ALPL, SP1, AIMP1, CTPS1, ABCE1,
BTF3, TRIM11, PKNOX1, USP6NL, CLCN7, RPL6, POLRMT, MATK, PSMD6, ATXN7L3, CDC5L, ELAVL3, NFS1, NFKBIZ, TMEM126A, SEC23B, SUMO3, BRI3, MRPL28, FAM117A, LY6H, ZCCHC7, SLC25A25, DCX, TIPRL,
TPRG1L, REX1BD, DTNA, CNOT1, ANAPC5, IRF2BP1, UBXN6, MRPL3, RCOR2, MLLT11, NSMCE1, SELL, EPHA5, MXI1, SLC61A1, DNAJC2, DCTN5, AUP1, DCTN3, PIM3, SIPA1L2, SPPL3, POU3F3, AKR1A1, MAGOH,
GNB2, MRPS24, FAF1, HMBS, UBQLN4, ZNF282, IGF2R, MRPS17, PDZD11, STAM2, DTYMK, TSNAX, RPL10, CACNA2D3, TEX30, CDC6, MRPL33, ZFR2, SCN8A, MRPL39, SLC48A1, DTX1, APH1A, NDUFB11, C12orf57,
ZNF746, MLLT1, EZH2, SMARCD2, LMNB1, EIF1AY, OGDH, ARNT2, LIMK1, PCBP4, KIF1B, STUB1, ZNF292, RPS28, RABAC1, BNIP3L, SNRNP40, SLC35D1, APBB2, GAB1, CD99L2, TMCO1, RPP21, CRCP, AQR,
TUBA4A, PITPNM1, BLOC1S1, RPL22, SOCS2, HMOX2, RPP14, CLTB, TSEN34, CTTN, SEC24C, PUF60, SERF2, PSD, POU6F1, NDUFA9, SBF2, MOB1B, SAE1, SNRPD2, SFMBT2, CDK16, RASAL3, SALL3, DDX46,
PCYOX1, COQ9, SIRPA, RFC3, PHYH, TTC7B, COPS7B, SURF1, CYP51A1, SPR, LSM14B, PKP3, NEUROD6, OSBP, ROMO1, ERMP1, BCAS3, RAB5IF, IL9R, NDUFB2, HSPA9, YIPF1, SNAPIN, UBE2M, RPS11,
GPR27, EXOC8, AKR7A2, DBN1, CAPRIN2, BTBD3, DRD2, PFN2, PTP4A1, PTOV1, TSLIG3A, HINT1, PSMD3, UBE2R2, CISH, TRAPPC2L, ARMC10, PYGO2, PABPN1, MEF2D, BEX4, SS18L2, CAPZB, ZSWIM7, RAB11B

Decreased expression (300):
EIF2S3, FASTKD4, STARD7, BSG, SIVA1, VASP, TM9SF1, MATR3, NDUFV2, VTN, GALNT10, TIMM8A, MYH9, B3GAT3, PTPN9, CLIC4, HES1, AP1AR, ZMYM4, CERCAM, TXNDC16, MRPL38, COL4A1, PTPRZ1, ZBTB7A,
ACADL, PCBP2, DDX51, PRRT4, TMEM121B, ALDH2, HMGCL, GRK5, ZKSCAN1, MLH1, LRRC59, CD81, CSTB, CHD4, ANXA5, RMC1, PRKAR1A, SLC25A4, PDE1B, SUN1, RPAP1, SLC50A1, DCN, MED11, LCOR,
TBC1D14, UBC, COL3A1, PIGS, ATP5PB, LAPTM4B, MLF2, COMMD7, C5orf15, INA, ELOVL1, BAG2, PDPK1, TXNDC17, SPRYD4, CALML4, TMED4, FANCG, C1QC, TOX4, COL7A1, FMR1, SDHAF2, MYLK, CGGBP1,
ABHD14A, MARS1, ORMDL1, TXNDC12, PHF5A, SSTR5, GUCY1B1, IGFBP2, DCK, DPYSL2, VKORC1, LIMD1, SFR1, FXYD1, GTF2B, GALNT1, RAB11FIP5, INPPL1, POSTN, GTF2H4, PRPF31, NUP88, CSRP1, MYC, RNASEH2C,
TM7SF2, LTV1, MBD6, TNC, RHOJ, NANS, GPI, COPB1, RAB20, HSPA5, TMEM229B, NUDT1, NCAPH2, TRAPPC14, DAB2, KIAA2013, BGN, PRKD3, THYN1, FLCN, SLTM, SART1, FBLN2, PRL, BCL7C,
PSMC6, ZDHHC16, SNRNP25, TBCK, DERL1, ZNF706, LRPAP1, ZFYVE16, MAPK8, IFT172, B4GALNT1, SURF6, ANXA4, TYSND1, INPP5A, DNAJB13, PLRG1, ELAVL1, PSMA1, ISLR, ELOVL5, G3BP2, VWF, MTMR1, GPC3,
RNF181, DNAJA3, TRIO, RLIM, ZBTB20, RPAP3, PIK3R6, ASCC1, MOB1A, RBMS2, FBXW7, PKLR, FIBP, UBE2D2, SERPINA6, DLK1, THBD, PACRGL, KCNJ9, CD63, ALDOA, TFIP11, PTPRE, GPN2, MAP3K4,
CLCN4, MRPS2, RAB8A, SOX17, TOM1, LTBR, VPS4A, PPOX, AGPAT5, AZIN1, EIF5B, STX3, PLAGL1, SAMTOR, SLC35A1, CHCHD3, CAT, UBA3, OC90, RPS24, DNAJB6, CDS2, BCL2L13, FECH, CEP350,
GMFB, CDC20, GJA1, MSL1, CCNDBP1, CUTA, REPIN1, GTF2A1, FPGS, ENSA, RNF19A, PTPN13, PPIB, COL9A2, SEC13, TBP, C3, DLG3, TSC22D1, RALA, YWHAQ, PLEC, TMEM123, LRBA, ZNF274,
AAMP, GHITM, PLK1, HIGD2A, ATP4A, FLOT2, COPS7A, EPN1, PHOSPHO1, HCFC1, VPS26C, MRPL35, ARFGAP2, PPP1R1A, SAP30L, UBFD1, DGAT1, WTAP, GLOD4, EFTUD2, ATM, RTKN, SPECC1, PDE9A, LAMB1,
NPC1, CD47, GCSH, HPCAL1, CCNC, ATF1, RCC1, TUSC2, DYNLL2, THOC3, TMEM150A, LAMP2, ALDH3A2, RRP1B, RBM18, GAS6, KPNA1, NXT1, SMAD7, ZNHIT1, MYDGF, DLG4, ACSL5, PEG3, UBR1,
PSMC2, PROX1, PPIC, MYO6, RNF34, AGAP1, NUP35, NCOR2, NRDC, TUBG2, USP9X, B4GALT3, DDX19B, PPP1R3C, ZNF362, ATP1B1, RNGTT, HDHD2, CSNK2A2, PEX5, RNPEPL1, CITED2, UBXN1, GJB2, NEK2

Study: GSE1606
Link: http://www.ncbi.nlm.nih.gov/geo/query/acc.cgi?acc=GSE1606
